microRNA set: tetrapyrrole metabolic process (GO:0033013)
Species: Homo sapiens
Database: miEAA, GO Annotations indirect mature

microRNAs (3):
hsa-miR-1-3p, hsa-miR-26b-5p, hsa-miR-7113-5p
